microRNA set: positive regulation of aortic smooth muscle cell differentiation (GO:1904831)
Species: Homo sapiens
Database: miEAA, GO Annotations mature

microRNAs (1):
hsa-miR-424-5p
